Relations of Homo sapiens L3MBTL2 in MSigDB transcription factor motif sets, through Pathway Commons

L3MBTL2 has its expression controlled by CUX1; ETS2; LMO2; MYOD1; PAX3; RFX1; TCF3; YY1; ZEB1.